Organism: Caenorhabditis elegans
Source: WormEnrichr library GO Biological Process AutoRIF Predicted zscore
Set type: genes predicted for the term from their co-expression with genes already linked to it

Genes (200):
rgs-6, F46G10.2, twk-7, T28D6.5, fbxl-1, K09E9.4, hlh-30, ZK470.2, glt-4, tbc-8, lev-10, prhg-1, F32B5.7, dyn-1, cha-1, pitp-1, rege-1, ncx-4, mfsc-1, qui-1, xbx-5, nep-11, unc-43, tyra-3, tax-6,
marc-5, Y54G2A.26, jip-1, nrsn-1, hif-1, glb-24, sqr-1, ncs-2, dmsr-8, cah-3, mgl-2, nlp-14, nanp-1, dkf-2, H10E21.5, lgc-56, F37A8.5, glb-25, slo-2, aat-5, dgk-1, F21D12.3, azin-1, dop-5, cdka-1,
clp-4, rbf-1, eat-6, unc-10, arrd-6, klu-2, kcnl-2, DH11.5, abts-3, dop-1, cah-6, rskn-2, unc-9, VM106R.1, snt-3, nlp-13, pll-1, rimb-1, sbt-1, T12A7.2, glc-3, nhx-4, dlk-1, nlp-8, klu-1,
F10E7.9, shl-1, seb-3, ilcr-1, pghm-1, unc-103, npr-28, aex-3, C03H5.6, kin-2, gar-2, unc-64, unc-58, olrn-1, tpa-1, gpa-7, plc-1, F32B5.6, tom-1, pdfr-1, F54C9.7, unc-2, T07F12.4, ida-1, pde-6,
cpx-2, K03A11.5, ncr-1, dop-2, trp-2, flp-18, kcc-2, lim-9, mgl-3, nep-26, clh-2, igeg-1, cest-19, ipla-7, egl-36, flp-7, F26A3.4, unc-18, lin-18, cal-4, nssp-70, nfki-1, unc-79, camt-1, avr-15,
egl-10, npr-10, F28C1.3, mpz-1, unc-49, F58H1.7, kcnl-1, eat-4, gpcp-1, pdf-1, drn-1, daf-5, klp-4, sipa-1, ckr-2, pept-3, F19C6.3, gbb-1, mef-2, dgk-5, sul-2, flp-1, unc-7, lin-14, nkb-1,
clip-1, T01E8.1, trk-1, nhr-1, mfsd-6, gpa-3, snt-5, ubc-8, pde-4, nhr-88, F20D6.8, frm-8, jnk-1, saeg-1, unc-13, dmsr-1, flp-6, gbb-2, Y43E12A.2, egl-8, ceh-18, rpy-1, adah-1, unk-1, arrd-17,
hda-4, nrx-1, nlp-18, nep-21, madf-9, cest-26, C26D10.6, aexr-3, swt-1, lec-3, frpr-5, amt-3, pkc-1, kvs-3, pde-1, ZC581.9, W05H12.1, pde-3, ptl-1, unc-1, lgc-39, egl-21, lgc-50, unc-108, cab-1

Gene list: lipid modification (GO:0030258)
